# L-alanine:oxo-acid transaminase activity

Organism: Bos taurus
Source: Gene Ontology annotations
Aspect: molecular function
Evidence codes: IEA electronic annotation

Catalysis of the reaction: L-alanine + a 2-oxocarboxylate = an L-alpha-amino acid + pyruvate.

Genes annotated directly (2):
- AGXT (alanine--glyoxylate aminotransferase): enables, IEA
- AGXT2 (alanine--glyoxylate aminotransferase 2): enables, IEA

Further genes annotated to more specific terms (3):
GPT GPT2 MGAT4A

Identifier: GO:0047635
Synonyms: alanine-oxo-acid aminotransferase activity
Parent terms: is a amino acid transaminase activity
Child terms with annotated genes: L-alanine:2-oxoglutarate transaminase activity (2); L-serine:pyruvate transaminase activity (1); L-alanine:glyoxylate transaminase activity (3)
